Organism: Mus musculus
Source: Mouse Genome Informatics, Mammalian Phenotype annotations of single-gene genotypes

Genes whose perturbation gives this phenotype (23):
- Aifm1 (apoptosis-inducing factor, mitochondrion-associated 1): Aifm1<Hq>/Aifm1<Hq> PMID:15703386; Aifm1<Hq>/Y PMID:15703386
- Bag6 (BCL2-associated athanogene 6): Bag6<tm1Pmc>/Bag6<tm1Pmc> PMID:16287848
- Casp12 (caspase 12): Casp12<tm1Yuan>/Casp12<tm1Yuan> PMID:10638761
- Casp6 (caspase 6): Casp6<tm1.2Xen>/Casp6<tm1.2Xen> PMID:22262731; Casp6<tm1.2Xen>/Casp6<+> PMID:22262731
- Ccl2 (C-C motif chemokine ligand 2): Ccl2<tm1Rol>/Ccl2<tm1Rol> PMID:17301181
- Dffa (DNA fragmentation factor, alpha subunit): Dffa<tm1Mxu>/Dffa<tm1Mxu> PMID:11478773
- Fmc1 (formation of mitochondrial complex V assembly factor 1): Fmc1<em1Aitn>/Fmc1<+> PMID:29371327
- Grin1 (glutamate receptor, ionotropic, NMDA1 (zeta 1)): Grin1<tm1Nak>/Grin1<tm1Nak> PMID:8713451
- Grm2 (glutamate receptor, metabotropic 2): Grm2<tm1Nak>/Grm2<tm1Nak> PMID:24053122
- Jun (Jun proto-oncogene, AP-1 transcription factor subunit): Jun<tm2.1Wag>/Jun<tm2.1Wag> PMID:10080190
- Mapk10 (mitogen-activated protein kinase 10): Mapk10<tm1Flv>/Mapk10<tm1Flv> PMID:9349820
- Mapk8ip1 (mitogen-activated protein kinase 8 interacting protein 1): Mapk8ip1<tm1Rjd>/Mapk8ip1<tm1Rjd> PMID:11562351
- Mutyh (mutY DNA glycosylase): Mutyh<tm1Yun>/Mutyh<tm1Yun> PMID:23143307
- Nos1 (nitric oxide synthase 1, neuronal): Nos1<tm1Plh>/Nos1<tm1Plh> PMID:8667023; Nos1<tm1Plh>/Nos1<tm1Plh> PMID:17446423
- Plg (plasminogen): Plg<tm1Jld>/Plg<tm1Jld> PMID:17301181
- Ppp1r9b (protein phosphatase 1, regulatory subunit 9B): Ppp1r9b<tm1Jfe>/Ppp1r9b<tm1Jfe> PMID:10922077
- Ptgs2 (prostaglandin-endoperoxide synthase 2): Ptgs2<tm1Unc>/Ptgs2<tm1Unc> PMID:11158633
- Rasd1 (RAS, dexamethasone-induced 1): Rasd1<tm1.1Snyd>/Rasd1<tm1.1Snyd> PMID:23426685
- Srr (serine racemase): Srr<tm1(cre/PGR)Himo>/Srr<tm1(cre/PGR)Himo> PMID:19118183
- Stat1 (signal transducer and activator of transcription 1): Stat1<tm1Rds>/Stat1<tm1Rds> PMID:17078933
- Surf1 (surfeit gene 1): Surf1<tm2.1Zev>/Surf1<tm2.1Zev> PMID:17210671
- Tmem175 (transmembrane protein 175): Tmem175<em2Dren>/Tmem175<em2Dren> PMID:33505021
- Trpc5 (transient receptor potential cation channel, subfamily C, member 5): Trpc5<tm1.1Lbi>/Trpc5<tm1.1Lbi> PMID:23188715; Trpc5<tm1.1Lbi>/Y PMID:23188715

Further genes annotated to more specific terms (11):
Faf1, Gpr37, Maob, Parp1, Pla2g4a, Slc6a3, Snca, Sncg, Spp1, Tnfrsf1a, Tnfrsf1b

Phenotype: decreased susceptibility to neuronal excitotoxicity
less than normal amount of neuronal cell death following exposure to a neurotoxic compound, such as kainate-induced neuronal cell death mediated via a glutamate excitotoxic process
Identifier: MP:0008236
Synonyms: decreased susceptibility to neurotoxicity-induced cell death; increased resistance to neuronal excitotoxicity; reduced susceptibility to neuronal excitotoxicity
Parent terms: is a decreased neuron apoptosis; is a decreased physiological sensitivity to xenobiotic
Child terms with annotated genes: decreased susceptibility to dopaminergic neuron neurotoxicity (12)
